Organism: Homo sapiens
Source: Harmonizome dataset HMDB Metabolites of Enzymes
Set type: metabolite
Association: protein-metabolite associations by manual literature curation
Measurement: association by literature curation

Genes (34):
APOA1, APOA4, APOA5, APOB, APOC3, APOE, CD36, CEL, CES1, CETP, CPT1A, CPT1B, CPT2, DGAT1, DGAT2, LIPA, LIPC, LIPE, LIPF, LIPG, LPL, MGLL, MOGAT1, MOGAT2, MOGAT3,
MTTP, P4HB, PLB1, PNLIP, PNLIPRP1, PNLIPRP2, PNPLA3, PNPLA4, SLC27A1

Gene set: TG(18:3(6Z,9Z,12Z)/14:0/20:4(8Z,11Z,14Z,17Z))
Link: http://www.hmdb.ca/metabolites/HMDB52854
